# PMC3836776-pone.0079886.s002.xlsx-Down Genes 12 Vs 0-Gene Symbol

Organism: Homo sapiens
Source: Enrichr library Rummagene signatures
Set type: gene sets mined from supplementary tables of open-access papers
Resource: https://rummagene.com/

Labelled down (721):
NT5DC2, AASDHPPT, TRAPPC1, HEXA, PSPH, KIF11, RWDD4, LYN, COPE, YWHAB, BRI3BP, TMEM134, HNRNPH2, CDK2AP2, DLAT, DKC1, AP2M1, ZNF638, WDR45B, PDCD6IP, MRPL38, RAB5B, LOXL1, NECAP1, KCTD3,
TFDP1, SRSF1, CIAPIN1, BSG, CCDC86, PPP1R12C, MCRS1, RFLNB, PSMD11, ANAPC2, GAPVD1, ARID4B, RANBP3, ERCC4, CCNG2, LAMTOR1, RPL7L1, EPHX1, RPS14, NCKAP1, HAUS6, SIGMAR1, DCXR, CDC27, SRSF4,
GANAB, UBE2A, GRINA, ERI3, USP46, PLXNB2, HNRNPUL1, AP1M1, ABCF2-H2BK1, GDI1, DSP, TST, ATP5F1A, TM9SF2, SNRPA, P3H4, CKAP5, UBA1, PNPLA6, FBXO3, PPP4R3B, HJURP, CSDE1, PSMB2, TEX10,
EIF3B, RASA1, CHD7, CCDC71, TIMP1, MANSC1, MCM6, TSPYL6, ZNF722, MRPS16, SYNGR2, PHKG2, BTBD2, DIS3L, AGPAT4, H1-0, CLPTM1, SMTN, ILK, CADM1, GFM2, SRSF2, WTAP, ASPM, RBM5,
CELF2, WSB1, SYNCRIP, EPHX2, HNRNPL, KDM3B, UTP25, SLC25A24, ZXDC, EIF5, AP1S1, CD99, FYTTD1, PJA1, FASN, DHX37, MICU1, PRPF4, COMMD3-BMI1, NAPA, NAP1L2, MAP1LC3B2, AP5S1, PDIA4, AKT1,
CDC42SE2, ZNF428, ARHGDIA, ARF5, WDR46, CDT1, RNPS1, NDUFV3, ARL5A, NOP58, SSBP4, UBAP2L, CNOT3, MAPRE2, HIF1A, SLC1A5, CAPZA1, TADA3, EIF4G1, BIRC5, DCTN5, TPTEP2-CSNK1E, MANEA, MRPL2, SEPHS2,
PRSS23, PSMG4, UBE4A, SLC25A32, CFL1, SEC23A, GTSE1, NDUFAF4, ZNF486, MGAT4B, CRK, RBM14, CDC50A, POLR2C, RIOK1, PRR22, TSC22D3, SZRD1, SRPRA, HIGD2A, PEX11B, TBX1, VPS45, STARD10, NCBP2L,
LBR, PABPC1, MCM7, LAMP2, TMPO, SLC6A8, RCC1L, PRPF31, KIF23, CDK4, HCCS, NAP1L4, HSPH1, EI24, RACGAP1, DCTD, TYW3, SNRPB, TGS1, CERK, TARS2, BLMH, TPM3, PRP4K, SP1,
HNRNPM, MTMR14, NRDC, ZMPSTE24, NAP1L3, SCYL1, DUSP3, ZNF275, DLST, APP, QTRT1, PPIF, RNGTT, WDR77, UTP20, TXN2, ZNF248, HIGD2B, BTBD3, SRI, VKORC1L1, MSH6, CENPT, ZNF703, PPP6R3,
SSR1, BAK1, STK25, NSUN2, UQCRC1, SEC23IP, DEPDC7, EXOC6, TMEM41A, HMGB1, ATP6V0D1, RBM38, GTF3C1, MRPL4, TPGS1, XXYLT1, SLC35B2, HSPBP1, RANGAP1, TCTN1, MCL1, LMAN1, MAZ, G3BP2, DHFR2,
CDCA8, ADRM1, NKIRAS2, KDELR1, MRPL20, TMEM9B, PSMC4, CAB39, ZFC3H1, VCP, FAR1, DHFR, SPOP, MCM8, KLHDC10, SUB1, RRP1, NACC2, STX3, TMEM177, CST3, FEM1A, PKN1, IGF2BP1, RALY,
PRPF19, ACTB, ARID1A, PARVA, RNF26, TOP2A, CYP1B1, SLC38A7, PRKAR2A, PCBD1, PATZ1, OGG1, ZNF207, H2AC25, NCBP2, ARHGAP19, ATL2, CDC5L, PSMA1, AEN, MFN2, TRA2A, TSPYL1, NBN, G3BP1,
PGLS, SRM, AP3D1, IMPDH1, BAG5, ZFR, TDG, RAD23B, PMPCA, GCAT, ZNF679, STT3B, NOC3L, GNA11, KCTD18, RNF6, GPX3, FASTK, LUC7L2, CEP20, CSK, ARFIP2, EIF3M, TACC3, PSMD13,
KLC1, LPXN, MANBAL, PBX1, ASAP1, YIPF3, BIN3, YIPF5, ABCE1, PLK1, PHB2, RAB7A, CCNI, HSPA5, RAB5IF, SRSF11, TCEA1, TCF4, HSPA9, STAT1, PABPC4, GALNT11, ZNF148, CHMP6, JAGN1,
CIRBP, MLEC, TMED9, KRIT1, ARL6IP4, NADK, EIF4G2, EIF4A2, AHCYL1, ZDHHC16, ZNF506, BRD4, ARPC4, MAP1LC3B, FHL1, OCRL, ANLN, KLHDC3, SPTLC1, PHLDA2, R3HCC1, ATF3, MAEA, RANBP6, PCGF5,
TSC22D1, DZIP3, CTNNB1, NSMAF, FEN1, SMARCB1, HNRNPD, TM9SF3, RNF220, BZW2, TOMM22, IP6K2, HNRNPF, ZNF771, PIN1, SUPT4H1, KBTBD7, PJA2, SNRNP48, NKX2-5, LGMN, RBM22, ELAVL1, RDX, BRD9,
EEF1A2, COPS7A, MAT2A, GPALPP1, NUCKS1, CAPRIN1, APLP2, FZD6, THUMPD1, OPA3, SLC16A1, NUP62, XPO4, PDLIM5, LANCL1, PSME3, TMBIM6, SERP1, TPRA1, SLC16A9, PRRC2A, ATXN2, B3GNT2, ID1, PFN1,
SRSF6, TMEM168, TUBB, PERP, BUB3, NUDT22, TMEM183A, UBE2L5, SALL2, CDC37, MED18, DARS2, DDX3X, NEMP1, WDR48, SLC35A4, ABCF2, USP14, SPTAN1, TMEM129, ADSS2, UBE2L3, KLHL9, PLEKHG4, PTCD3,
HMOX1, MAPK6, HRAS, MACROH2A2, KLHL13, GNB2, PDZRN3, HOXD9, AFG3L2, BRCA1, MAGED2, TOE1, PITX1, COPG2, FMR1, EXOC5, CHCHD4, CDC20, ARL6IP1, HNRNPDL, MCRIP2, CIZ1, TMEM183BP, ARAF, ARMC6,
SLC35B1, RBM27, TRMU, RNF145, TOMM34, DNAJB6, MPDU1, H1-10, PABPC3, CLASP2, TUBGCP5, MED13, PAPSS1, SAFB, NUP50, TULP3, MAGED1, NUP160, IKBKG, TRAPPC8, DEXI, BAZ1A, TCERG1, CCNL1, PPIA,
RBM42, CLSPN, UBE2C, BRMS1, SRRM1, NCOR1, NOC2L, FLNA, PES1, CLINT1, CROT, CASD1, MTG1, PLEKHB2, ENSA, CDC42BPA, AP3M1, SLC3A2, GPS1, LYPLA1, ZYX, CDK8, RBM48, POLR1F, ADI1,
PSMD1, SCAMP3, PI4KB, GET3, SLC35C1, CDC14C, CTSA, SDHC, SERPINH1, HYOU1, TAF9B, SUMO3, FUBP1, IMP3, TBL1XR1, RPUSD3, ZNF503, IPO11, NPLOC4, SURF4, HMMR, HDAC8, CSE1L, SMARCE1, TCEAL8,
PICALM, YIF1B, RBFOX2, E2F4, TXNIP, CLU, SIAH1, IQGAP1, UBLCP1, ALCAM, GULP1, KMT5B, WAC, AAMP, CD81, CTPS1, TEX261, PSMD2, APH1A, POLR2E, TNPO3, CNDP2, STK3, ZNF735, USP8,
S100A11, PAQR3, SOX2, SLC12A2, SAMD1, CDC23, TMEM170A, AKAP1, CLTB, ME2, ECT2, MKI67, WAPL, BBLN, RALGDS, GAR1, BCL7C, H2AZ2, MRPL12, RBM14-RBM4, RAB5C, MTA2, ZNF45, CAP1, TNPO2,
CCNL2, ARL2BP, CLTC, ZNF189, MLF2, OS9, ZKSCAN1, PIGY, RAB29, FBXL15, CENPF, TUBGCP3, WDR73, AAAS, SUCO, LTV1, SLC25A4, MEF2C, PIGT, OSBPL8, RBMX, BMI1, GEN1, KIF2C, ADPRS,
TXNRD2, CAPNS1, BANF1, ACTN4, BAX, TFDP3, CSNK1E, SLC35B4, RNF167, GFUS, HOXD11, IL10RB, NUBPL, LSM10, RTN4, GLS, ALKBH6, GPS2, NAA10, DHX9, STARD7, ABT1, SH3GLB2, TTLL12, PDIA3,
TWF1, PRC1, TSPAN3, WIPI2, VCAN, ZNF24, PKM, CBX5, DUS3L, COPB2, ATXN7L3B, CAMK2G, TIMM44, GPAA1, PLPBP, POLE3, SAMHD1, TGFB1, PSMD3, TRIM28, BSDC1, ALDH1A2, RIC8A, PPP4R1, YWHAZ,
STOM, STIP1, COPA, SNX17, BCCIP, DSG2, LRRC41, PTGES2, AK1, DUSP1, PPP2R1A, IPO13, EMP3, PTDSS1, NR2C2AP, NDRG3, ACTN1, NCSTN, LAGE3, MRPS27, BZW1, YWHAE, HS6ST2, DRAP1, NUS1,
CCDC124, PPP4C, UBE2S, ATP6V0B, CD151, SLC4A2, LARP1, PRKCSH, CDC14B, NAPG, SRSF5, PITHD1, PPP1CB, TOR3A, AKT1S1, ABCD3, MFSD1, PHF20L1, GSPT2, ATP6V0C, NAA40

Study: PMC3836776
